Organism: Homo sapiens
Source: miEAA, miRPathDB Reactome mature

microRNAs (22):
- hsa-miR-186-5p
- hsa-miR-484
- hsa-miR-615-3p
- hsa-miR-6821-5p
- hsa-miR-324-5p
- hsa-miR-92a-3p
- hsa-miR-744-5p
- hsa-miR-323b-5p
- hsa-miR-324-3p
- hsa-miR-652-3p
- hsa-miR-4477a
- hsa-miR-422a
- hsa-miR-16-5p
- hsa-miR-410-5p
- hsa-miR-5007-5p
- hsa-miR-193b-3p
- hsa-miR-99a-5p
- hsa-miR-125b-5p
- hsa-miR-1180-3p
- hsa-miR-494-5p
- hsa-miR-331-3p
- hsa-miR-100-5p

microRNA set: Metabolism
